Organism: Homo sapiens
Source: Enrichr library Enrichr Users Contributed Lists 2020
Set type: gene lists contributed by users
Resource: https://maayanlab.cloud/Enrichr

Genes (20):
SUMO2, SMURF1, USP9X, CUL4A, REV3L, MAD2L1, SKP1, UBE2D1, RBBP8, WDR12, RLIM, UBE2V2, UBE2NL, SOCS3, UBXN7, UBE2N, TRRAP, XRN1, BECN1, MON2

Gene set: miR340-5pM1
